Curated Gene Ontology annotations of one organism
Evidence codes: IPI physical interaction

protein binding (molecular function, GO:0005515)
- Q8V2D1 (TNFR-Cys domain-containing protein): enables, IPI with UniProtKB:Q9Y4K3 PMID:16932746

Organism: Human betaherpesvirus 5
